Relations of Homo sapiens CD200R1L in curated interaction databases, through Pathway Commons

CD200R1L interacts with KIF23 (BioGRID) [PMID 31586073]; NKX3-1 (IntAct/BioGRID) [PMID 32296183].